mRNA 3'-splice site recognition
Aspergillus nidulans FGSC A4, Gene Ontology annotations

Recognition of the intron 3'-splice site by components of the assembling U2- or U12-type spliceosome.

Identifier: GO:0000389
Synonyms: nuclear mRNA 3'-splice site recognition
Parent terms: is a mRNA splice site recognition
Aspect: biological process
Evidence codes: IBA biological aspect of ancestor

Genes annotated directly (1):
- isy1: involved in, IBA
